# Fetal Membranes, Premature Rupture

Organism: Rattus norvegicus
Source: Rat Genome Database disease ontology annotations
Evidence codes: ISO sequence orthology

Spontaneous tearing of the membranes surrounding the FETUS any time before the onset of OBSTETRIC LABOR. Preterm PROM is membrane rupture before 37 weeks of GESTATION.

Genes annotated directly (1):
- Serpinh1 (serpin family H member 1): ISO from CTD

Further genes annotated to more specific terms (13):
- Tgfb1 (transforming growth factor, beta 1)
- Mbl2 (mannose binding lectin 2)
- Mmp8 (matrix metallopeptidase 8)
- F3 (coagulation factor III, tissue factor)
- Ager (advanced glycosylation end product-specific receptor)
- Il1a (interleukin 1 alpha)
- Lta (lymphotoxin alpha)
- Tnf (tumor necrosis factor)
- Mmp9 (matrix metallopeptidase 9)
- Tfpi (tissue factor pathway inhibitor)
- Il6 (interleukin 6)
- Trem1 (triggering receptor expressed on myeloid cells 1)
- Fas (Fas cell surface death receptor)

Identifier: DOID:9005304
Synonyms: Membrane Premature Rupture (Pregnancy); Membrane Premature Ruptures (Pregnancy); Premature Rupture of Fetal Membranes; Premature Rupture of Membrane (Pregnancy); PROM (Pregnancy)
Parent terms: is a Obstetric Labor Complications
Child terms with annotated genes: chorioamnionitis (10); preterm premature rupture of the membranes (4)
